Organism: Bos taurus
Source: Gene Ontology annotations
Aspect: molecular function
Evidence codes: IEA electronic annotation; ISS sequence or structural similarity

Genes annotated directly (1):
- CLN5 (CLN5 intracellular trafficking protein): enables, ISS; IEA

GO term: bis(monoacylglycero)phosphate synthase activity
Catalysis of the reaction: 2 3-acyl-sn-glycero-1-phospho-(1'-sn-glycerol) = 3-acyl-sn-glycero-1-phospho-(3'-acyl-1'-sn-glycerol) + sn-glycero-1-phospho-(1'-sn-glycerol).
Identifier: GO:0160121
Parent terms: is a acyltransferase activity, transferring groups other than amino-acyl groups
